SIB-1757
Homo sapiens, DGIdb

Targets (7):
- ATAD5 (ATPase family AAA domain containing 5): DTC
- CBX1 (chromobox 1): DTC
- EHMT2 (euchromatic histone lysine methyltransferase 2): DTC
- GRM5 (glutamate metabotropic receptor 5): modulator; GuideToPharmacology
- MPHOSPH8 (M-phase phosphoprotein 8): DTC
- NPC1 (NPC intracellular cholesterol transporter 1): DTC
- RAB9A (RAB9A, member RAS oncogene family): DTC
